# farnesal dehydrogenase (NAD+) activity

Organism: Canis lupus familiaris
Source: Gene Ontology annotations
Aspect: molecular function
Evidence codes: IEA electronic annotation

Catalysis of the reaction: (2E,6E)-farnesal + NAD+ + H2O = (2E,6E)-farnesoate + NADH + 2 H+.

Genes annotated directly (2):
- A0A8I3S2H0: enables, IEA
- LOC119868887 (aldehyde dehydrogenase family 3 member A2-like): enables, IEA

Identifier: GO:0120553
Parent terms: is a aldehyde dehydrogenase (NAD+) activity
